# BIOCARTA_VITCB_PATHWAY

Organism: Mus musculus
Source: MSigDB 2026.2.Mm, BioCarta pathways

Vitamin C in the Brain. Vitamin C (ascorbic acid) was first identified by virtue of the essential role it plays in collagen modification, preventing the nutritional deficiency scurvy. Vitamin C acts as a cofactor for hydroxylase enzymes that post-translationally modify collagen to increase the strength and elasticity of tissues. Vitamin C reduces the metal ion prosthetic groups of many enzymes, maintaining activity of enzymes, also acts as an anti-oxidant. Although the prevention of scurvy through modification of collagen may be the most obvious role for vitamin C, it is not necessarily the only role of vitamin C. Svct1 and Svct2 are ascorbate transporters for vitamin C import into tissues and into cells. Both of these transporters specifically transport reduced L-ascorbic acid against a concentration gradient using the intracellular sodium gradient to drive ascorbate transport. Svct1 is expressed in epithelial cells in the intestine, upregulated in cellular models for intestinal epithelium and appears to be responsible for the import of dietary vitamin C from the intestinal lumen. The vitamin C imported from the intestine is present in plasma at approximately 50 uM, almost exclusively in the reduced form, and is transported to tissues to play a variety of roles. Svct2 imports reduced ascorbate from the plasma into very active tissues like the brain. Deletion in mice of the gene for Svct2 revealed that ascorbate is required for normal development of the lungs and brain during pregnancy. A high concentration of vitamin C in neurons of the developing brain may help protect the developing brain from free radical damage. The oxidized form of ascorbate, dehydroascorbic acid, is transported into a variety of cells by the glucose transporter Glut-1. Glut-1, Glut-3 and Glut-4 can transport dehydroascorbate, but may not transport significant quantities of ascorbic acid in vivo.

Members (11):
- Col4a4 (collagen, type IV, alpha 4)
- Col4a1 (collagen, type IV, alpha 1)
- Col4a5 (collagen, type IV, alpha 5)
- Col4a2 (collagen, type IV, alpha 2)
- Slc2a3 (solute carrier family 2 (facilitated glucose transporter), member 3)
- Slc23a2 (solute carrier family 23 (nucleobase transporters), member 2)
- Col4a6 (collagen, type IV, alpha 6)
- Col4a3 (collagen, type IV, alpha 3)
- P4hb (prolyl 4-hydroxylase, beta polypeptide)
- Slc2a1 (solute carrier family 2 (facilitated glucose transporter), member 1)
- Slc23a1 (solute carrier family 23 (nucleobase transporters), member 1)
